Disease: X-linked intellectual disability-short stature-overweight syndrome
Species: Xenopus laevis
Database: Alliance of Genome Resources disease annotations
Description: A syndromic X-linked intellectual disability characterized by borderline to severe intellectual disability often associated with speech delay, short stature, elevated body mass index, and a truncal obesity pattern in older males that has material basis in hemizygous mutation in the THOC2 gene on chromosome Xq25.
Identifier: DOID:0112056
Synonyms: Kumar type of X-linked syndromic intellectual developmental disorder; MRX12; MRX35; MRXSK; XLID12; X-linked intellectual developmental disorder 12
Parent terms: is a syndromic X-linked intellectual disability; is a X-linked recessive disease
Evidence codes: IEA electronic annotation

Associated genes (2):
- thoc2.L (THO complex 2 L homeolog): implicated via orthology, IEA based on THOC2 (Hsa)
- thoc2.S (THO complex 2 S homeolog): implicated via orthology, IEA based on THOC2 (Hsa)
